# Xanthophore

Organism: Homo sapiens
Source: Enrichr library Jensen COMPARTMENTS
Set type: proteins located in a subcellular compartment
Resource: http://compartments.jensenlab.org/

Genes (51):
- ACTB (actin beta)
- ADCYAP1 (adenylate cyclase activating polypeptide 1)
- ALDH7A1 (aldehyde dehydrogenase 7 family member A1)
- AOX1 (aldehyde oxidase 1)
- ASIP (agouti signaling protein)
- BNC2 (basonuclin zinc finger protein 2)
- CDH2 (cadherin 2)
- CLMP (CXADR like cell adhesion molecule)
- CSF1 (colony stimulating factor 1)
- CSF1R (colony stimulating factor 1 receptor)
- DCT (dopachrome tautomerase)
- DDX17 (DEAD-box helicase 17)
- DEGS1 (delta 4-desaturase, sphingolipid 1)
- ECE2 (endothelin converting enzyme 2)
- EDNRB (endothelin receptor type B)
- FBXW4 (F-box and WD repeat domain containing 4)
- FGF1 (fibroblast growth factor 1)
- FGF7 (fibroblast growth factor 7)
- FGF8 (fibroblast growth factor 8)
- FGFR3 (fibroblast growth factor receptor 3)
- FGFR4 (fibroblast growth factor receptor 4)
- FOXD3 (forkhead box D3)
- GART (phosphoribosylglycinamide formyltransferase, phosphoribosylglycinamide synthetase, phosphoribosylaminoimidazole synthetase)
- GCH1 (GTP cyclohydrolase 1)
- HSD17B12 (hydroxysteroid 17-beta dehydrogenase 12)
- LEO1 (LEO1 component of Paf1/RNA polymerase II complex)
- MC1R (melanocortin 1 receptor)
- MC2R (melanocortin 2 receptor)
- MC4R (melanocortin 4 receptor)
- MC5R (melanocortin 5 receptor)
- MCHR2 (melanin concentrating hormone receptor 2)
- MITF (melanocyte inducing transcription factor)
- MLANA (melan-A)
- MPV17 (mitochondrial inner membrane protein MPV17)
- MTRR (5-methyltetrahydrofolate-homocysteine methyltransferase reductase)
- NR3C2 (nuclear receptor subfamily 3 group C member 2)
- PAICS (phosphoribosylaminoimidazole carboxylase and phosphoribosylaminoimidazolesuccinocarboxamide synthase)
- PAX3 (paired box 3)
- PAX7 (paired box 7)
- POMC (proopiomelanocortin)
- POTEF (POTE ankyrin domain family member F)
- PTGIR (prostaglandin I2 receptor)
- PTS (6-pyruvoyltetrahydropterin synthase)
- RASEF (RAS and EF-hand domain containing)
- SHD (Src homology 2 domain containing transforming protein D)
- SLC24A5 (solute carrier family 24 member 5)
- SOX10 (SRY-box transcription factor 10)
- SOX5 (SRY-box transcription factor 5)
- TFAP2A (transcription factor AP-2 alpha)
- VIPR1 (vasoactive intestinal peptide receptor 1)
- XDH (xanthine dehydrogenase)
